# potassium ion import across plasma membrane

Organism: Danio rerio
Source: Gene Ontology annotations
Aspect: biological process
Evidence codes: IBA biological aspect of ancestor; IDA direct assay; IEA electronic annotation

The directed movement of potassium ions from outside of a cell, across the plasma membrane and into the cytosol.

Genes annotated directly (2):
- kcnh3 (potassium voltage-gated channel subfamily H member 3): acts upstream of or within, IDA PMID:28443815
- kcnj1a.1 (potassium inwardly rectifying channel subfamily J member 1a, tandem duplicate 1): involved in, IEA

Genes annotated directly: involved in, IBA (12):
atp1a3a atp1b2a kcnj12a kcnj12b kcnj15 kcnj16a kcnj19a kcnj19b kcnj3b kcnj5 kcnj9 kcnk9

Genes annotated directly: involved in, IEA; IBA (6):
- kcnj1a.3 (potassium inwardly rectifying channel subfamily J member 1a, tandem duplicate 3)
- kcnj1a.2 (potassium inwardly rectifying channel subfamily J member 1a, tandem duplicate 2)
- kcnj10b (potassium inwardly rectifying channel subfamily J member 10b)
- kcnj1a.4 (potassium inwardly rectifying channel subfamily J member 1a, tandem duplicate 4)
- kcnj1a.6 (potassium inwardly rectifying channel subfamily J member 1a, tandem duplicate 6)
- kcnj10a (potassium inwardly rectifying channel subfamily J member 10a)

Identifier: GO:1990573
Parent terms: is a potassium ion transmembrane transport; is a inorganic cation import across plasma membrane
